Disease: visceral leishmaniasis
Species: Xenopus tropicalis
Database: Alliance of Genome Resources disease annotations
Description: A leishmaniasis that is the most severe form of the disease caused by protozoan parasites of the Leishmania genus, resulting in the infection of the internal organs such as liver, spleen and bone marrow. The symptoms include fever, weight loss, and an enlarged spleen and liver.
Identifier: DOID:9146
Synonyms: black fever; infection by visceral leishmaniasis; kala azar
Parent terms: is a bone disease; is a splenic disease; is a liver disease; is a leishmaniasis
Evidence codes: IEA electronic annotation

Associated genes (17):
- ccl4 (C-C motif chemokine ligand 4): marker via orthology, IEA based on CCL4 (Hsa)
- ccr2 (chemokine (C-C motif) receptor 2): marker via orthology, IEA based on CCR3 (Hsa)
- cxcl2 (C-X-C motif chemokine ligand 2): implicated via orthology, IEA based on CXCL8 (Hsa)
- cxcl8a (C-X-C motif chemokine ligand 8a gene 1): implicated via orthology, IEA based on CXCL8 (Hsa)
- cxcl8a.2 (C-X-C motif chemokine ligand 8a gene 2): implicated via orthology, IEA based on CXCL8 (Hsa)
- cxcl8b.2 (C-X-C motif chemokine ligand 8b gene 2): implicated via orthology, IEA based on CXCL8 (Hsa)
- dmbt1l (deleted in malignant brain tumors 1 protein like): marker via orthology, IEA based on CD163 (Hsa)
- hmox1 (heme oxygenase 1): marker via orthology, IEA based on HMOX1 (Hsa)
- il10 (interleukin 10): marker via orthology, IEA based on IL10 (Hsa)
- il2rb (interleukin 2 receptor subunit beta): implicated via orthology, IEA based on IL2RB (Hsa)
- LOC105946710 (C-C motif chemokine 4 homolog): marker via orthology, IEA based on CCL4 (Hsa)
- lta (lymphotoxin alpha): implicated via orthology, IEA based on LTA (Hsa)
- mbl2 (mannose binding lectin 2): implicated via orthology, IEA based on MBL2 (Hsa) | marker via orthology, IEA based on MBL2 (Hsa)
- mhc2-daa (major histocompatibility complex, class II, DA alpha): implicated via orthology, IEA based on HLA-DQA1 (Hsa)
- nfe2l2 (NFE2 like bZIP transcription factor 2): marker via orthology, IEA based on NFE2L2 (Hsa)
- slc11a1 (solute carrier family 11 member 1): implicated via orthology, IEA based on SLC11A1 (Hsa)
- tnf (tumor necrosis factor): implicated via orthology, IEA based on TNF (Hsa)
